Receptor protein tyrosine phosphatases (RPTP)
Drosophila melanogaster, FlyBase gene groups

Identifier: FBgg0000257
Parent terms: subgroup of Transmembrane receptors (TM-R); subgroup of Protein tyrosine phosphatases (PTP)

Members (7):
Ptp10D, Ptp99A, Ptp52F, Ptp4E, CG42327, Ptp69D, Lar
